# rectourethral fistula

Organism: Mus musculus
Source: Mouse Genome Informatics, Mammalian Phenotype annotations of single-gene genotypes

an abnormal anatomical passage connecting the urethra and the rectum

Genes whose perturbation gives this phenotype (1):
- Gt(ROSA)26Sor (gene trap ROSA 26, Philippe Soriano): Gt(ROSA)26Sor<tm3(tetO-EGFP,-RNAi:T)Bgh>/Gt(ROSA)26Sor PMID:22995555

Identifier: MP:0011786
Synonyms: recto-urethral fistula; urethro-rectal fistula; urethrorectal fistula
Parent terms: is a abnormal rectum morphology; is a abnormal urethra morphology
